Gene set: Dermatomyositis
Species: Homo sapiens
Database: Enrichr library Rare Diseases AutoRIF Gene Lists
Set type: genes associated with a disease
Resource: https://amp.pharm.mssm.edu/geneshot/

Genes (116):
HMGB1, XRCC6, RHO, POMC, NT5C1A, IDE, MPO, TLR4, SSB, ACR, MX1, KL, GAN, CD86, NODAL, CCR7, SNRPN, STAT1, HLA-DRB1, IL17C, TLR3, CD22, CD40, BLK, GLA,
CX3CL1, RO60, CFP, CEACAM5, CD34, TLR9, BAD, CHD4, CXCL11, CCL2, CCL19, PAH, KY, CIC, DMD, RIGI, SNRPF, IL15, CD59, TG, TRIM33, STAT4, MKI67, POLE, BCR,
HLA-B, PMS1, CD19, IL6, CTLA4, CD28, IL18, TLE5, IFIH1, ADM, FASLG, HLA-DRA, AFP, CD80, CXCL12, CD4, AIP, ITCH, HMGCR, BOLL, CCR5, MARS1, CMAS, MSC, CD163,
MUC1, ICOS, CRP, APP, HLA-A, ANG, REN, PALM, LAT, RAN, ISG15, CXCL9, VWF, C4A, IL10, TLR7, CXCR3, C3, CXCR4, HLA-DQA1, KIT, CCL21, MORC3, HLA-DQB1, AGA,
TNF, EXOSC10, C4B, CCL4, FOXP3, ICAM1, PCNA, FAS, HP, C2, C5, TGFB1, CXCL10, CD68, MAL, MIP
